# Waddling gait

Organism: Homo sapiens
Source: Human Phenotype Ontology gene annotations

Weakness of the hip girdle and upper thigh muscles, for instance in myopathies, leads to an instability of the pelvis on standing and walking. If the muscles extending the hip joint are affected, the posture in that joint becomes flexed and lumbar lordosis increases. The patients usually have difficulties standing up from a sitting position. Due to weakness in the gluteus medius muscle, the hip on the side of the swinging leg drops with each step (referred to as Trendelenburg sign). The gait appears waddling. The patients frequently attempt to counteract the dropping of the hip on the swinging side by bending the trunk towards the side which is in the stance phase (in the German language literature this is referred to as Duchenne sign). Similar gait patterns can be caused by orthopedic conditions when the origin and the insertion site of the gluteus medius muscle are closer to each other than normal, for instance due to a posttraumatic elevation of the trochanter or pseudarthrosis of the femoral neck.

Genes with this phenotype in their diseases (129):
- LAMB2 (laminin subunit beta 2): Synaptic congenital myasthenic syndrome (ORPHA:98915, frequent)
- MAP3K20 (mitogen-activated protein kinase kinase kinase 20): myopathy, centronuclear, 6, with fiber-type disproportion (OMIM:617760, 1/5)
- ACAN (aggrecan): short stature and advanced bone age, with or without early-onset osteoarthritis and/or osteochondritis dissecans (OMIM:165800)
- ACBD5 (acyl-CoA binding domain containing 5): retinal dystrophy with leukodystrophy (OMIM:618863, 1/1)
- HNRNPA2B1 (heterogeneous nuclear ribonucleoprotein A2/B1): Inclusion body myopathy with Paget disease of bone and frontotemporal dementia (ORPHA:52430, very frequent)
- SMN1 (survival of motor neuron 1, telomeric): spinal muscular atrophy, type IV (OMIM:271150, 3/6)
- ALG14 (ALG14 UDP-N-acetylglucosaminyltransferase subunit): Congenital myasthenic syndrome with glycosylation defect (ORPHA:353327, occasional)
- COL13A1 (collagen type XIII alpha 1 chain): Synaptic congenital myasthenic syndrome (ORPHA:98915, frequent)
- LRP5 (LDL receptor related protein 5): Osteoporosis-pseudoglioma syndrome (ORPHA:2788, frequent)
- COL6A1 (collagen type VI alpha 1 chain): Bethlem muscular dystrophy (ORPHA:610, occasional)
- DOK7 (docking protein 7): congenital myasthenic syndrome 10 (OMIM:254300)
- MORC2 (MORC family CW-type zinc finger 2): developmental delay, impaired growth, dysmorphic facies, and axonal neuropathy (OMIM:619090, 1/25)
- CCN2 (cellular communication network factor 2): spondyloepimetaphyseal dysplasia, Li-Shao-Li type (OMIM:621099, 14/14)
- HSPG2 (heparan sulfate proteoglycan 2): Schwartz-Jampel syndrome type 1 (OMIM:255800, 1/3)
- PHEX (phosphate regulating endopeptidase X-linked): X-linked dominant hypophosphatemic rickets (OMIM:307800, 1/1)
- CHKB (choline kinase beta): megaconial type congenital muscular dystrophy (OMIM:602541)
- SLC34A1 (solute carrier family 34 member 1): Hereditary hypophosphatemic rickets with hypercalciuria (ORPHA:157215, occasional)
- COLQ (collagen like tail subunit of asymmetric acetylcholinesterase): Synaptic congenital myasthenic syndrome (ORPHA:98915, frequent)
- TRIM63 (tripartite motif containing 63): hypertrophic cardiomyopathy 31 (OMIM:621270, 1/1)
- MMP13 (matrix metallopeptidase 13): spondyloepimetaphyseal dysplasia, Missouri type (OMIM:602111); metaphyseal chondrodysplasia, Spahr type (OMIM:250400)
- UFSP2 (UFM1 specific peptidase 2): spondyloepimetaphyseal dysplasia, di rocco type (OMIM:617974, 1/1)
- POMT1 (protein O-mannosyltransferase 1): POMT1-related limb-girdle muscular dystrophy R11 (ORPHA:86812, frequent)
- COL9A2 (collagen type IX alpha 2 chain): Multiple epiphyseal dysplasia due to collagen 9 anomaly (ORPHA:166002, occasional); epiphyseal dysplasia, multiple, 2 (OMIM:600204)
- ANO5 (anoctamin 5): Distal anoctaminopathy (ORPHA:399096, frequent)
- HACD1 (3-hydroxyacyl-CoA dehydratase 1): congenital myopathy 11 (OMIM:619967, 5/5)
- SELENON (selenoprotein N): Rigid spine syndrome (ORPHA:97244, occasional)
- BGN (biglycan): X-linked spondyloepimetaphyseal dysplasia (OMIM:300106, 9/9)
- GFPT1 (glutamine--fructose-6-phosphate transaminase 1): Congenital myasthenic syndrome with glycosylation defect (ORPHA:353327, occasional); congenital myasthenic syndrome 12 (OMIM:610542, 2/4)
- FKBP14 (FKBP prolyl isomerase 14): Ehlers-Danlos syndrome, kyphoscoliotic type, 2 (OMIM:614557, 1/1)
- DMD (dystrophin): Duchenne muscular dystrophy (OMIM:310200, 1/1); Duchenne muscular dystrophy (ORPHA:98896, very frequent)
- DNAJB6 (DnaJ heat shock protein family (Hsp40) member B6): autosomal dominant limb-girdle muscular dystrophy type 1D (DNAJB6) (OMIM:603511, 4/9)
- NEB (nebulin): nemaline myopathy 2 (OMIM:256030); Typical nemaline myopathy (ORPHA:171436, occasional); Childhood-onset nemaline myopathy (ORPHA:171439, occasional)
- PTH1R (parathyroid hormone 1 receptor): Metaphyseal chondrodysplasia, Jansen type (ORPHA:33067, frequent); metaphyseal chondrodysplasia, Jansen type (OMIM:156400)
- VAPB (VAMP associated protein B and C): Autosomal dominant adult-onset proximal spinal muscular atrophy (ORPHA:209335, occasional)
- YY1 (YY1 transcription factor): Gabriele-de Vries syndrome (ORPHA:506358, occasional); Gabriele de Vries syndrome (OMIM:617557, 1/9)
- DYNC1H1 (dynein cytoplasmic 1 heavy chain 1): autosomal dominant childhood-onset proximal spinal muscular atrophy without contractures (OMIM:158600); cortical dysplasia, complex, with other brain malformations 13 (OMIM:614563, 1/1)
- COMP (cartilage oligomeric matrix protein): Multiple epiphyseal dysplasia type 1 (ORPHA:93308, occasional); multiple epiphyseal dysplasia type 1 (OMIM:132400); Pseudoachondroplasia (ORPHA:750, frequent); 1 more
- GMPPB (GDP-mannose pyrophosphorylase B): Congenital myasthenic syndrome with glycosylation defect (ORPHA:353327, occasional)
- COL10A1 (collagen type X alpha 1 chain): Metaphyseal chondrodysplasia, Schmid type (ORPHA:174, very frequent); Schmid metaphyseal chondrodysplasia (OMIM:156500, 1/1)
- COL2A1 (collagen type II alpha 1 chain): spondyloepiphyseal dysplasia Stanescu type (OMIM:616583, 3/3); spondyloepiphyseal dysplasia with metatarsal shortening (OMIM:609162); Spondyloepiphyseal dysplasia congenita (ORPHA:94068, occasional); 2 more
- FHL1 (four and a half LIM domains 1): X-Linked Scapuloperoneal Muscular Dystrophy (OMIM:300695); Uruguay faciocardiomusculoskeletal syndrome (OMIM:300280, 1/3); X-linked Emery-Dreifuss muscular dystrophy (ORPHA:98863, frequent)
- MYH2 (myosin heavy chain 2): myopathy, proximal, and ophthalmoplegia (OMIM:605637, 1/1)
- COL9A1 (collagen type IX alpha 1 chain): Multiple epiphyseal dysplasia due to collagen 9 anomaly (ORPHA:166002, occasional)
- SLC6A17 (solute carrier family 6 member 17): Progressive essential tremor-speech impairment-facial dysmorphism-intellectual disability-abnormal behavior syndrome (ORPHA:457212, frequent); intellectual developmental disorder, autosomal recessive 48 (OMIM:616269, 3/5)
- KLHL41 (kelch like family member 41): Typical nemaline myopathy (ORPHA:171436, occasional); Childhood-onset nemaline myopathy (ORPHA:171439, occasional)
- TTN (titin): Autosomal recessive centronuclear myopathy (ORPHA:169186, frequent)
- CANT1 (calcium activated nucleotidase 1): Desbuquois dysplasia 1 (OMIM:251450)
- DPAGT1 (dolichyl-phosphate N-acetylglucosaminephosphotransferase 1): Congenital myasthenic syndrome with glycosylation defect (ORPHA:353327, occasional)
- COL6A2 (collagen type VI alpha 2 chain): Bethlem muscular dystrophy (ORPHA:610, occasional)
- NEFH (neurofilament heavy chain): Charcot-Marie-Tooth disease axonal type 2CC (OMIM:616924)
- FN1 (fibronectin 1): spondylometaphyseal dysplasia, 'corner fracture' type (OMIM:184255)
- DPM3 (dolichyl-phosphate mannosyltransferase subunit 3, regulatory): DPM3-congenital disorder of glycosylation (OMIM:612937, 1/1)
- SLC26A2 (solute carrier family 26 member 2): Multiple epiphyseal dysplasia type 4 (ORPHA:93307, frequent)
- MYH7 (myosin heavy chain 7): myopathy, myosin storage, autosomal dominant (OMIM:608358, 1/4)
- ARHGAP19 (Rho GTPase activating protein 19): Charcot-Marie-Tooth disease type 2KK (OMIM:621466, 1/3)
- SGCA (sarcoglycan alpha): Alpha-sarcoglycan-related limb-girdle muscular dystrophy R3 (ORPHA:62, frequent)
- ALPL (alkaline phosphatase, biomineralization associated): childhood hypophosphatasia (OMIM:241510)
- SYT2 (synaptotagmin 2): congenital myasthenic syndrome 7 (OMIM:616040, 4/10)
- HNRNPA1 (heterogeneous nuclear ribonucleoprotein A1): Inclusion body myopathy with Paget disease of bone and frontotemporal dementia (ORPHA:52430, very frequent)
- AP4M1 (adaptor related protein complex 4 subunit mu 1): Severe intellectual disability and progressive spastic paraplegia (ORPHA:280763, frequent)
- TMEM43 (transmembrane protein 43): Autosomal dominant Emery-Dreifuss muscular dystrophy (ORPHA:98853, frequent)
- DSTYK (dual serine/threonine and tyrosine protein kinase): Autosomal recessive spastic paraplegia type 23 (ORPHA:101003, frequent)
- EMD (emerin): Emery-Dreifuss muscular dystrophy 1, X-linked (OMIM:310300); X-linked Emery-Dreifuss muscular dystrophy (ORPHA:98863, frequent)
- FEM1B (fem-1 homolog B): neurodevelopmental disorder with behavioral, ear, and skeletal abnormalities (OMIM:621263, 1/1)
- BICD2 (BICD cargo adaptor 2): BICD2-related autosomal dominant childhood-onset proximal spinal muscular atrophy (ORPHA:363454, frequent); autosomal dominant childhood-onset proximal spinal muscular atrophy with contractures (OMIM:615290, 12/12)
- SYNE2 (spectrin repeat containing nuclear envelope protein 2): Autosomal dominant Emery-Dreifuss muscular dystrophy (ORPHA:98853, frequent)
- LMNA (lamin A/C): Emery-Dreifuss muscular dystrophy 2, autosomal dominant (OMIM:181350, 5/5); Autosomal recessive Emery-Dreifuss muscular dystrophy (ORPHA:98855, frequent); Autosomal dominant Emery-Dreifuss muscular dystrophy (ORPHA:98853, frequent)
- COL12A1 (collagen type XII alpha 1 chain): Bethlem muscular dystrophy (ORPHA:610, occasional)
- LTBP4 (latent transforming growth factor beta binding protein 4): Duchenne muscular dystrophy (ORPHA:98896, very frequent)
- CHST3 (carbohydrate sulfotransferase 3): CHST3-related skeletal dysplasia (ORPHA:263463, very frequent); spondyloepiphyseal dysplasia with congenital joint dislocations (OMIM:143095)
- TRAPPC11 (trafficking protein particle complex subunit 11): autosomal recessive limb-girdle muscular dystrophy type R18 (OMIM:615356); TRAPPC11-related limb-girdle muscular dystrophy R18 (ORPHA:369840, frequent)
- MYPN (myopalladin): MYPN-related myopathy (OMIM:617336, 2/4); Childhood-onset nemaline myopathy (ORPHA:171439, occasional)
- TUBA4A (tubulin alpha 4a): congenital myopathy 26 (OMIM:621225, 2/2)
- SYNE1 (spectrin repeat containing nuclear envelope protein 1): Autosomal dominant Emery-Dreifuss muscular dystrophy (ORPHA:98853, frequent)
- SGCG (sarcoglycan gamma): Gamma-sarcoglycan-related limb-girdle muscular dystrophy R5 (ORPHA:353, frequent)
- AP4B1 (adaptor related protein complex 4 subunit beta 1): hereditary spastic paraplegia 47 (OMIM:614066); Severe intellectual disability and progressive spastic paraplegia (ORPHA:280763, frequent)
- SGCB (sarcoglycan beta): Beta-sarcoglycan-related limb-girdle muscular dystrophy R4 (ORPHA:119, frequent)
- GALNS (galactosamine (N-acetyl)-6-sulfatase): mucopolysaccharidosis type 4A (OMIM:253000, 1/1)
- TPM2 (tropomyosin 2): Typical nemaline myopathy (ORPHA:171436, occasional); congenital myopathy 23 (OMIM:609285); Childhood-onset nemaline myopathy (ORPHA:171439, occasional)
- POGZ (pogo transposable element derived with ZNF domain): intellectual disability-microcephaly-strabismus-behavioral abnormalities syndrome (OMIM:616364, 1/5)
- SMARCAL1 (SNF2 related chromatin remodeling annealing helicase 1): Schimke immuno-osseous dysplasia (OMIM:242900)
- MUSK (muscle associated receptor tyrosine kinase): congenital myasthenic syndrome 9 (OMIM:616325, 2/6)
- SPEG (striated muscle enriched protein kinase): Autosomal recessive centronuclear myopathy (ORPHA:169186, frequent)
- COL6A3 (collagen type VI alpha 3 chain): Bethlem muscular dystrophy (ORPHA:610, occasional)
- IDH1 (isocitrate dehydrogenase (NADP(+)) 1): Metaphyseal chondromatosis with D-2-hydroxyglutaric aciduria (ORPHA:99646, occasional)
- PLEKHG5 (pleckstrin homology and RhoGEF domain containing G5): neuronopathy, distal hereditary motor, autosomal recessive 4 (OMIM:611067)
- TNNT1 (troponin T1, slow skeletal type): nemaline myopathy 5C, autosomal dominant (OMIM:620389, 3/9)
- TRIM32 (tripartite motif containing 32): TRIM32-related limb-girdle muscular dystrophy R8 (ORPHA:1878, very frequent); autosomal recessive limb-girdle muscular dystrophy type 2H (OMIM:254110)
- LAMA2 (laminin subunit alpha 2): muscular dystrophy, limb-girdle, autosomal recessive 23 (OMIM:618138, 1/5)
- NOG (noggin): multiple synostoses syndrome 1 (OMIM:186500, 1/5)
- ASAH1 (N-acylsphingosine amidohydrolase 1): Spinal muscular atrophy-progressive myoclonic epilepsy syndrome (ORPHA:2590, occasional)
- HACE1 (HECT domain and ankyrin repeat containing E3 ubiquitin protein ligase 1): Spastic paraplegia-severe developmental delay-epilepsy syndrome (ORPHA:464282, frequent); spastic paraplegia-severe developmental delay-epilepsy syndrome (OMIM:616756, 3/8)
- TGFB1 (transforming growth factor beta 1): Camurati-Engelmann disease (OMIM:131300, 54/102); Camurati-Engelmann disease (ORPHA:1328, frequent)
- NEFL (neurofilament light chain): Charcot-Marie-Tooth disease dominant intermediate G (OMIM:617882)
- SLC39A13 (solute carrier family 39 member 13): Ehlers-Danlos syndrome, spondylodysplastic type, 3 (OMIM:612350)
- FKRP (fukutin related protein): autosomal recessive limb-girdle muscular dystrophy type 2I (OMIM:607155); FKRP-related limb-girdle muscular dystrophy R9 (ORPHA:34515, frequent)
- TTI1 (TELO2 interacting protein 1): neurodevelopmental disorder with microcephaly and movement abnormalities (OMIM:620445, 2/11)
- FLNC (filamin C): myofibrillar myopathy 5 (OMIM:609524)
- SLC34A3 (solute carrier family 34 member 3): Hereditary hypophosphatemic rickets with hypercalciuria (ORPHA:157215, occasional)
- KBTBD13 (kelch repeat and BTB domain containing 13): Childhood-onset nemaline myopathy (ORPHA:171439, occasional)
- TGFB2 (transforming growth factor beta 2): Camurati-Engelmann disease 2 (OMIM:606631)
- LMOD3 (leiomodin 3): Typical nemaline myopathy (ORPHA:171436, occasional)
- PREPL (prolyl endopeptidase like): myasthenic syndrome, congenital, 22 (OMIM:616224, 1/1)
- FDX2 (ferredoxin 2): mitochondrial myopathy, episodic, with optic atrophy and reversible leukoencephalopathy (OMIM:251900, 1/1)
- ACTA1 (actin alpha 1, skeletal muscle): Zebra body myopathy (ORPHA:97240, very frequent); Rigid spine syndrome (ORPHA:97244, occasional); Typical nemaline myopathy (ORPHA:171436, occasional); 2 more
- HSPB8 (heat shock protein family B (small) member 8): myopathy, myofibrillar, 13, with rimmed vacuoles (OMIM:621078, 1/1)
- DEAF1 (DEAF1 transcription factor): Intellectual disability-epilepsy-extrapyramidal syndrome (ORPHA:468620, occasional)
- FGD4 (FYVE, RhoGEF and PH domain containing 4): Charcot-Marie-Tooth disease type 4H (OMIM:609311)
- SPG7 (SPG7 matrix AAA peptidase subunit, paraplegin): hereditary spastic paraplegia 7 (OMIM:607259, 4/42)
- AP4S1 (adaptor related protein complex 4 subunit sigma 1): Severe intellectual disability and progressive spastic paraplegia (ORPHA:280763, frequent)
- VCP (valosin containing protein): Inclusion body myopathy with Paget disease of bone and frontotemporal dementia (ORPHA:52430, very frequent)
- DYM (dymeclin): Smith-McCort dysplasia 1 (OMIM:607326, 1/1); Dyggve-Melchior-Clausen disease (OMIM:223800, 1/2)
- MBTPS1 (membrane bound transcription factor peptidase, site 1): spondyloepiphyseal dysplasia, kondo-fu type (OMIM:618392, 1/1)
- COL9A3 (collagen type IX alpha 3 chain): Multiple epiphyseal dysplasia due to collagen 9 anomaly (ORPHA:166002, occasional)
- RYR1 (ryanodine receptor 1): Autosomal recessive centronuclear myopathy (ORPHA:169186, frequent)
- SCN4A (sodium voltage-gated channel alpha subunit 4): congenital myopathy 22A, classic (OMIM:620351, 4/7); congenital myopathy 22B (OMIM:620369, 2/10)
- ALG2 (ALG2 alpha-1,3/1,6-mannosyltransferase): Congenital myasthenic syndrome with glycosylation defect (ORPHA:353327, occasional); congenital myasthenic syndrome 14 (OMIM:616228, 1/5)
- TPM3 (tropomyosin 3): Childhood-onset nemaline myopathy (ORPHA:171439, occasional)
- CFL2 (cofilin 2): Typical nemaline myopathy (ORPHA:171436, occasional); nemaline myopathy 7 (OMIM:610687, 1/2)
- CCN6 (cellular communication network factor 6): progressive pseudorheumatoid arthropathy of childhood (OMIM:208230); Progressive pseudorheumatoid dysplasia (ORPHA:1159, very frequent)
- POC1A (POC1 centriolar protein A): short stature-onychodysplasia-facial dysmorphism-hypotrichosis syndrome (OMIM:614813)
- MATN3 (matrilin 3): Spondyloepimetaphyseal dysplasia, matrilin-3 type (ORPHA:156728, frequent); spondyloepimetaphyseal dysplasia, matrilin-3 type (OMIM:608728, 4/5)
- BIN1 (bridging integrator 1): Autosomal recessive centronuclear myopathy (ORPHA:169186, frequent); myopathy, centronuclear, 2 (OMIM:255200)
- IFIH1 (interferon induced with helicase C domain 1): Singleton-Merten syndrome 1 (OMIM:182250)
- AP4E1 (adaptor related protein complex 4 subunit epsilon 1): Severe intellectual disability and progressive spastic paraplegia (ORPHA:280763, frequent)
- TRAPPC10 (trafficking protein particle complex subunit 10): neurodevelopmental disorder with microcephaly, short stature, and speech delay (OMIM:620027, 3/8)
- TNNC2 (troponin C2, fast skeletal type): congenital myopathy 15 (OMIM:620161, 2/4)
- DAG1 (dystroglycan 1): Alpha-dystroglycan-related limb-girdle muscular dystrophy R16 (ORPHA:280333, frequent)
- TRPV4 (transient receptor potential cation channel subfamily V member 4): Spondylometaphyseal dysplasia, Kozlowski type (ORPHA:93314, frequent); spondylometaphyseal dysplasia, Kozlowski type (OMIM:184252, 2/5)

Identifier: HP:0002515
Synonyms: Waddling walk
Parent terms: is a Gait disturbance
